Organism: Danio rerio
Source: Alliance of Genome Resources disease annotations
Evidence codes: IEA electronic annotation

Associated genes (2):
- ccl38.1 (chemokine (C-C motif) ligand 38, duplicate 1): marker via orthology, IEA based on CCL7 (Hsa)
- ccl38.6 (chemokine (C-C motif) ligand 38, duplicate 6): marker via orthology, IEA based on CCL7 (Hsa)

Disease: ethmoid sinusitis
A sinusitis which involves infection of ethmoid sinuses that causes pain or pressure behind and between the eyes, tearing, and headache over the forehead.
Identifier: DOID:9507
Synonyms: ethmoidal sinusitides; ethmoidal sinusitis; ethmoiditis; ethmoid sinusitides
Parent terms: is a sinusitis
